Organism: Homo sapiens
Source: DisGeNET, all sources
Class: Disease or Syndrome

Score 0.3 or more (2):
- CETP (cholesteryl ester transfer protein)
- APOC3 (apolipoprotein C3)

Score below 0.1, mostly text-mined (20):
- APOA1 (apolipoprotein A1)
- LIPC (lipase C, hepatic type)
- LCAT (lecithin-cholesterol acyltransferase)
- APOA2 (apolipoprotein A2)
- APOE (apolipoprotein E)
- PLTP (phospholipid transfer protein)
- LPAL2 (lipoprotein(a) like 2 (pseudogene))
- APOA4 (apolipoprotein A4)
- APOB (apolipoprotein B)
- BMP1 (bone morphogenetic protein 1)
- SCARB1 (scavenger receptor class B member 1)
- CRP (C-reactive protein)
- GALNT2 (polypeptide N-acetylgalactosaminyltransferase 2)
- LPA (lipoprotein(a))
- LPL (lipoprotein lipase)
- LRP4 (LDL receptor related protein 4)
- PON1 (paraoxonase 1)
- LIPG (lipase G, endothelial type)
- GPR162 (G protein-coupled receptor 162)
- NAT10 (N-acetyltransferase 10)

Disease: Cholesteryl Ester Transfer Protein Deficiency
UMLS: C0342883
